PMC5904200 F2
Homo sapiens, Enrichr library PFOCR Pathways 2023

Study: PMC5904200
Set type: genes read from a pathway figure of a published paper
Resource: https://pfocr.wikipathways.org/

Genes (15):
CD59, CR1, C2, FHL1, C5AR1, CD55B, CD59B, FH, CD55, C5, FLNB, C5AR2, CRP, C3, TCN1
